# FUCHSIN, BASIC

Organism: Homo sapiens
Source: Probes & Drugs

Targets (5):
- KMT2A (lysine methyltransferase 2A): biochemical pActivity 4.5
- FFP: biochemical pActivity 4.1
- MEN1 (menin 1): biochemical pActivity 4.5
- RORC (RAR related orphan receptor C): biochemical pActivity 5.38
- HTT (huntingtin): biochemical pActivity 5.1
